Synaptic term: presynapse assembly
Species: Homo sapiens
Database: SynGO expert annotations, shown on human orthologs
Identifier: GO:0099054
Parent terms: under synapse assembly

Genes annotated directly (15):
- PPFIA4 (PPFI scaffold protein A4): (Intact tissue, Genetic transformation, Electron Microscopy, Confocal, Whole-cell patch clamp) PMID 11931739
- CADM1 (cell adhesion molecule 1): (Cultured neurons, Over-expression, Confocal, Electrophysiology, Optical physiology) PMID 12202822
- RAPH1 (Ras association (RalGDS/AF-6) and pleckstrin homology domains 1): (Intact tissue, Genetic transformation, Confocal) PMID 23028145
- PTPRS (protein tyrosine phosphatase receptor type S): (Cultured neurons, Over-expression, Antagonist / agonist, Confocal) PMID 21262467; (Intact tissue, Cultured neurons, Antagonist / agonist, Antibody, Confocal) PMID 21262467
- PPFIA1 (PPFI scaffold protein A1): (Intact tissue, Genetic transformation, Electron Microscopy, Confocal, Whole-cell patch clamp) PMID 11931739
- EFNB2 (ephrin B2): (Cultured neurons, RNAi / shRNA, Confocal) PMID 19915143
- CNTN5 (contactin 5): (Intact tissue, Genetic transformation, Microscopy) PMID 24411736
- PTPRD (protein tyrosine phosphatase receptor type D): (Cultured neurons, Non-neuronal tissue, Over-expression, Confocal, IP + WB/MSMS) PMID 21926414
- NRXN1 (neurexin 1): (Cultured neurons, Over-expression, Antagonist / agonist, Antibody, Confocal) PMID 12796785; (Cultured neurons, Non-neuronal tissue, Over-expression, Confocal, Protein-protein interaction) PMID 21410790
- FZD5 (frizzled class receptor 5): (Cultured neurons, RNAi / shRNA, Over-expression, Antagonist / agonist, Confocal) PMID 20530549
- SDCBP (syndecan binding protein): (Cultured neurons, RNAi / shRNA, Antibody, Confocal) PMID 19915143
- PPFIA2 (PPFI scaffold protein A2): (Intact tissue, Genetic transformation, Electron Microscopy, Confocal, Whole-cell patch clamp) PMID 11931739
- DVL1 (dishevelled segment polarity protein 1): (Intact tissue, Cultured neurons, Genetic transformation, Antibody, Wide-field fluorescence, Whole-cell patch clamp) PMID 16818724
- PPFIA3 (PPFI scaffold protein A3): (Intact tissue, Genetic transformation, Electron Microscopy, Confocal, Whole-cell patch clamp) PMID 11931739
- EFNB1 (ephrin B1): (Cultured neurons, RNAi / shRNA, Confocal) PMID 19915143
